# regulation of septum digestion after cytokinesis

Organism: Candidozyma auris
Source: Gene Ontology annotations
Aspect: biological process
Evidence codes: IEA electronic annotation

Any process that modulates the rate, frequency or extent of the process of physically separating the septal cell wall material by enzymatic digestion, that occurs after daughter cells are separated by cytokinesis.

Genes annotated directly (2):
- B9J08_001047: acts upstream of or within, IEA
- B9J08_005030: acts upstream of or within, IEA

Identifier: GO:0010590
Synonyms: regulation of mitotic cytokinetic cell separation
Parent terms: is a regulation of cellular process
Regulates: regulates septum digestion after cytokinesis
